Organism: Aspergillus nidulans FGSC A4
Source: Gene Ontology annotations
Aspect: biological process
Evidence codes: IEA electronic annotation

Genes annotated directly (1):
- ANIA_04589 (translocon subunit SSS1): involved in, IEA

Further genes annotated to more specific terms (58):
ANIA_01293 pex13 ANIA_03747 ANIA_04915 egd2 ANIA_00643 pfa5 ANIA_01525 AN0122 ANIA_10407 ANIA_08246 hsp70 ANIA_08040 ANIA_00834 ANIA_06627 atg4 ANIA_03003 ANIA_04043 pex6 erf2 pex7 ANIA_02014 ANIA_02731 ANIA_05819 ANIA_07106
vps10 ANIA_00417 ANIA_00576 swf1 pfa3 ANIA_00244 mvp1 ANIA_06269 ANIA_01282 ANIA_03643 ANIA_00906 ANIA_04580 ANIA_08291 ANIA_00068 ANIA_01442 mon1 ANIA_05912 ANIA_11019 ANIA_01940 ANIA_07047 vps27 get3 ANIA_06531 ANIA_09460 ANIA_01981
ANIA_03842 ANIA_04876 ANIA_07721 atg3 AN5812 ANIA_11133 pfa4 sec11

GO term: protein targeting
The process of targeting specific proteins to particular regions of the cell, typically membrane-bounded subcellular organelles. Usually requires an organelle specific protein sequence motif.
Identifier: GO:0006605
Parent terms: is a establishment of protein localization
Child terms with annotated genes: protein targeting to membrane (30); protein targeting to vacuole (18); protein targeting to peroxisome (4); protein targeting to ER (24)
